# normal regulation of mitotic cell cycle

Organism: Schizosaccharomyces pombe
Source: PomBase single-locus phenotype annotations

A regulation phenotype in which regulation of the mitotic cell cycle is normal (i.e. indistinguishable from wild type).

Genes whose perturbation gives this phenotype (3):
- cdc13 (G2/M B-type cyclin Cdc13): cdc13-117 (amino_acid_mutation, Not assayed or wild type, microscopy) PMID:3428262; cdc13-c1 (unknown, Not assayed or wild type, microscopy) PMID:3428262
- cdc2 (cyclin-dependent protein kinase Cdk1/Cdc2): cdc2-59 (amino_acid_mutation, Not assayed or wild type, microscopy) PMID:3428262
- cds1 (replication checkpoint kinase cds1): cds1-D312E (amino_acid_mutation, Overexpression, microscopy) PMID:11313465

Further genes annotated to more specific terms (90):
rad4 alp4 srr1 dnt1 rad9 cut12 crb2 liz1 spc7 mik1 cid13 clr4 cdr2 bub3 rad52 rad57 res2 ppa2 ppa3 cdc10 ctp1 set1 rad54 clp1 mto1
swi2 swi10 rev3 ppa1 pdp1 fin1 gpl1 cut8 ssb1 wee1 mrc1 cut1 dbl1 swi5 set2 cut2 srs2 hus5 dma1 rad51 mus81 klp9 swi1 nbs1 cdc3
pom1 gcn2 chk1 pol1 wdr83 cdc25 gih35 rqh1 nuf2 mcm4 lsk1 swi3 tel2 pcn1 cdc12 cdr1 dsk1 swi6 rev1 mad3 peg1 mad1 skb1 mcm2 pab1
pfh1 mre11 cdc8 mis4 nif1 rad26 mph1 rad55 tel1 act1 cdc20 rad50 cut7 rad17 bir1

Identifier: FYPO:0001928
Synonyms: normal cell cycle regulation during vegetative growth
Parent terms: is a normal mitotic cell cycle; is a regulation phenotype during vegetative growth
Child terms with annotated genes: normal mitotic cell cycle checkpoint (68); normal cell cycle regulation during cellular response to ionizing radiation (19); normal cell cycle regulation during cellular response to hydroxyurea (25); normal negative regulation of DNA replication during cellular response to hydrogen peroxide (1); normal mitotic cell cycle regulation during cellular response to UV (14); normal cell cycle regulation during cellular response to latrunculin A (1); normal mitotic cell cycle regulation upon nitrogen source shift (2); normal mitotic cell cycle regulation during cellular response to methyl methanesulfonate (11); normal mitotic G2 DNA damage checkpoint (6); normal cell cycle regulation during cellular response to osmotic stress (1); normal onset of mitotic metaphase/anaphase transition (5)
